Organism: Gallus gallus
Source: Gene Ontology annotations
Aspect: molecular function
Evidence codes: IEA electronic annotation

Genes annotated directly (1):
- TDH: enables, IEA

GO term: L-threonine 3-dehydrogenase activity
Catalysis of the reaction: L-threonine + NAD+ = (2S)-2-amino-3-oxobutanoate + NADH + H+.
Identifier: GO:0008743
Parent terms: is a oxidoreductase activity, acting on the CH-OH group of donors, NAD or NADP as acceptor
